acute myocardial infarction
Xenopus tropicalis, Alliance of Genome Resources disease annotations

Identifier: DOID:9408
Parent terms: is a myocardial infarction
Evidence codes: IEA electronic annotation

Associated genes (45):
- bax (BCL2-associated X protein): marker via orthology, IEA based on Bax (Rno)
- arhgap17 (Rho GTPase activating protein 17): marker via orthology, IEA based on Arhgap17 (Rno)
- gata5 (GATA binding protein 5): implicated via orthology, IEA based on GATA5 (Hsa)
- plcg1 (phospholipase C gamma 1): marker via orthology, IEA based on Plcg1 (Rno)
- LOC108646250 (complement C3): marker via orthology, IEA based on C3 (Hsa)
- LOC116407803 (integrin alpha-M-like): marker via orthology, IEA based on ITGAM (Hsa)
- ikbkg (inhibitor of nuclear factor kappa B kinase subunit gamma): marker via orthology, IEA based on Ikbkg (Rno)
- LOC101735096 (integrin alpha-D): marker via orthology, IEA based on ITGAM (Hsa)
- LOC100497914 (complement C3): marker via orthology, IEA based on C3 (Hsa)
- LOC100492134 (complement C3): marker via orthology, IEA based on C3 (Hsa)
- rora (RAR related orphan receptor A): marker via orthology, IEA based on RORA (Hsa)
- xilr1 (Ig-like receptor 1): implicated via orthology, IEA based on GP6 (Hsa)
- ifng (interferon gamma): marker via orthology, IEA based on Ifng (Rno)
- ifngr2.2 (interferon gamma receptor 2 (interferon gamma transducer 1), gene 2): implicated via orthology, IEA based on IFNGR2 (Hsa)
- gsk3b (glycogen synthase kinase 3 beta): marker via orthology, IEA based on Gsk3b (Rno)
- casp3.2 (caspase 3, gene 2): marker via orthology, IEA based on Casp3 (Rno)
- dram1 (DNA damage regulated autophagy modulator 1): marker via orthology, IEA based on Dram1 (Rno) | implicated via orthology, IEA based on DRAM1 (Hsa)
- il10 (interleukin 10): marker via orthology, IEA based on Il10 (Rno)
- ndufb5 (NADH:ubiquinone oxidoreductase subunit B5): marker via orthology, IEA based on Ndufb5 (Rno)
- LOC105946938 (interleukin-1 beta-like): marker via orthology, IEA based on Il1b (Rno)
- zeb1 (zinc finger E-box binding homeobox 1): marker via orthology, IEA based on Zeb1 (Rno)
- rhoc (ras homolog family member C): marker via orthology, IEA based on Rhoa (Rno)
- tbx1 (T-box 1): marker via orthology, IEA based on Tbx1 (Rno)
- ifngr2 (interferon gamma receptor 2 (interferon gamma transducer 1), gene 1): implicated via orthology, IEA based on IFNGR2 (Hsa)
- casp7 (caspase 7): marker via orthology, IEA based on Casp7 (Rno)
- kif6 (kinesin family member 6): implicated via orthology, IEA based on KIF6 (Hsa)
- pten (phosphatase and tensin homolog): marker via orthology, IEA based on PTEN (Hsa), Pten (Rno)
- sdhb (succinate dehydrogenase complex subunit B, iron sulfur (Ip)): marker via orthology, IEA based on Sdhb (Rno)
- LOC101734099 (complement C3): marker via orthology, IEA based on C3 (Hsa)
- fos (FBJ murine osteosarcoma viral oncogene homolog): marker via orthology, IEA based on Fos (Rno)
- rhoa.2 (ras homolog gene family, member A, gene 2): marker via orthology, IEA based on Rhoa (Rno)
- LOC100492966 (A.superbus venom factor 1): marker via orthology, IEA based on C3 (Hsa)
- il1b (interleukin 1 beta): marker via orthology, IEA based on Il1b (Rno)
- LOC100491968 (complement C3): marker via orthology, IEA based on C3 (Hsa)
- c3 (complement C3): marker via orthology, IEA based on C3 (Hsa)
- cxcl2 (C-X-C motif chemokine ligand 2): marker via orthology, IEA based on Ppbp (Rno)
- il6 (interleukin 6): marker via orthology, IEA based on Il6 (Rno)
- LOC100497762 (complement C3): marker via orthology, IEA based on C3 (Hsa)
- itgad (integrin subunit alpha D): marker via orthology, IEA based on ITGAM (Hsa)
- tnf (tumor necrosis factor): marker via orthology, IEA based on Tnf (Rno)
- dsc3 (desmocollin 3): marker via orthology, IEA based on Dsc2 (Rno)
- map1lc3a (microtubule associated protein 1 light chain 3 alpha): marker via orthology, IEA based on Map1lc3a (Rno)
- cacng4 (calcium channel, voltage-dependent, gamma subunit 4): marker via orthology, IEA based on CACNG4 (Hsa)
- gpx3 (glutathione peroxidase 3): marker via orthology, IEA based on GPX3 (Hsa)
- sqstm1 (sequestosome 1): marker via orthology, IEA based on Sqstm1 (Rno)
